Gene group: Obstructor family (OBST)
Species: Drosophila melanogaster
Database: FlyBase gene groups
Identifier: FBgg0001143

Members (10):
- obst-J (obstructor-J)
- Gasp (gasp)
- obst-F (obstructor-F)
- obst-E (obstructor-E)
- obst-H (obstructor-H)
- obst-B (obstructor-B)
- obst-A (obstructor-A)
- Peritrophin-A (Peritrophin A)
- obst-I (obstructor-I)
- obst-G (obstructor-G)
